# Alagille syndrome

Organism: Homo sapiens
Source: Rat Genome Database disease ontology annotations
Evidence codes: EXP inferred from experiment; IAGP association of genotype and phenotype; ISO sequence orthology; ISS sequence or structural similarity; TAS traceable author statement

A liver disease that is characterized by an accumulation of bile in the liver resulting from a reducted number of liver small bile ducts.

Genes annotated directly (2):
- JAG1 (jagged canonical Notch ligand 1): EXP from CTD PMID:21532573; IAGP from ClinVar; IAGP from ClinVar PMID:10220506; 18 more
- NOTCH2 (notch receptor 2): EXP from CTD; IAGP PMID:16773578

Identifier: DOID:9245
Synonyms: AHD; Alagille's syndrome; Alagille-Watson syndrome; ALGS; arteriohepatic dysplasia; Arteriohepatic Dysplasia (AHD)
Parent terms: is a congenital heart disease; is a intrahepatic cholestasis; is a syndrome; is a Multiple Abnormalities
Child terms with annotated genes: ALAGILLE SYNDROME 1 (1); ALAGILLE SYNDROME 2 (1)
